# Osteoarthritis Of Hip

Organism: Homo sapiens
Source: Enrichr library GeDiPNet 2023
Set type: genes associated with a disease
Resource: http://gedipnet.bicnirrh.res.in/

Genes (61):
CRADD TGFA RPRD2 LINC02742 COL11A1 HFE UQCC1 BTNL8 MLXIP ASTN2 ERG FILIP1 GDF5 LTBP1 NF1 H2BC4 TGFB1 HDAC9 SMO IL11 CLCN7 GSDMC ACAN ASTN2-AS1 CCDC33
HLA-B GLT8D1 ITIH1 MAP2K6 TACC3 SLBP MAPT DMP1 TRPV4 GLIS3 RUNX2 BMP5 EP300 GNL3 LTBP3 COMP HLA-DPB1 RFLNA DYNC1I1 TGFBR3 FGF18 TRAPPC2 LRIG3 SMAD3 DIABLO
SUPT3H PLEC TNC LMX1B FRZB CHADL COL2A1 FTO DELEC1 COLGALT2 CRHR1
